bone marrow (part 3 of 3)
Homo sapiens, Harmonizome dataset HPA Tissue Gene Expression Profiles

The soft, fatty, vascular tissue that fills most bone cavities and is the source of red blood cells and many white blood cells. (BRENDA Tissue and Enzyme Source Ontology, BTO_0000141)

Set type: tissue
Association: gene-tissue associations by differential expression of gene across tissues
Measurement: gene expression by RNA-seq

Low expression, continued:
EID1, FOXO6, ZSCAN30, GNPDA1, SSU72, SWI5, TMEM17, EIF5B, SYT2, ZNF436, LRRC3B, RPP25, PSPH, ZC3H7B, SPRED2, PLAAT3, CLIC6, UCHL1, ZSCAN22, FMN2, ASIC1, SETD7, PLXNA1, SYT17, FAM234A,
DUSP7, KCNIP2, PARP3, PEX6, CDPF1, GOLGA4, IL20RA, NMRK1, TRMT13, KLC2, EFCC1, GPR37, MVB12A, SNURF, EGLN3, BATF2, BMPER, TSPEAR, KCTD16, MORN1, KLLN, EBF2, DHRS4L2, UNC79, TFCP2,
F7, ZSCAN20, APOO, DNAH9, LSR, ACER2, FAM219A, CD300LG, SYCE1, MRC1, PCP4, PLEKHH1, SLC46A3, ARLN, TSPAN18, MED29, TMC1, CNOT4, KIAA1614, PZP, LYPD5, CYP8B1, GLO1, ERLIN2, LMO3,
ANO2, ALK, NAV3, RNF128, NGFR, TMEM171, ADGRG6, RAB6A, PLPP2, LGI3, IDH3A, ZDBF2, DUOX2, SEPHS1, FLNB, FNTA, TOM1L1, ADO, ZNF623, GFRA3, AGPAT1, CHST14, CYB5R1, NR2F1, TK2,
RIDA, YIPF3, TNN, DNAJB5, MBLAC2, LYVE1, ARHGEF10, PTPN5, MTSS2, RNF20, GOSR1, EDC3, TAS2R5, LARP4, CBX1, HAS2, IGFN1, TEX264, ANO6, RTN1, SCAMP1, GLUD1, APOL1, UNC50, FAM3C,
TSPEAR-AS2, RHOBTB1, RALA, ACOX3, C7orf25, BTBD16, TMEM232, ZNF488, SLC41A3, ARFIP1, WNT6, C8orf34, SPATA6, P2RX6, ARHGAP32, CCDC50, DNER, KLHL38, LCAT, ITGB1, BAIAP2, HMCN1, MYO1C, METTL27, TM9SF4,
SLC35F6, ALKBH1, FOXL1, DBNDD2, SLC10A6, ANG, TPRG1, SPP1, DCAKD, VPS50, WIPF3, AP4S1, CCDC87, ARHGAP42, CHRNA3, DNAJC22, DYNC2H1, RBMS2, PYGO1, CPA4, SLC13A5, PPP1R3G, NKAIN1, NOS1, TMPRSS2,
GJB3, ITGA6, ARSK, MFAP1, SOX9, CNKSR3, ADAMTS16, SMIM20, FBXO36, CSTF3, KICS2, CPS1, LTBP3, ATP10B, CAPN9, MPP3, RGL3, PCDHAC1, ELMOD1, LYRM9, RABEP1, LMO7, MAGI3, GATAD1, UBE2E2,
ASB4, PEX19, PLEKHA6, MLLT1, KLF8, PRADC1, SHISA4, VWA5A, DNAAF8, SHPK, STEAP1B, METTL2B, ADAM32, MKS1, NGRN, GINM1, MRPS28, NDUFB5, TMEM126B, PPP1R36, PGM3, ITGA2, EDIL3, RAB9B, DKK1,
TMEM221, PCDHA7, STARD10, PRTFDC1, CAMSAP3, UBL4A, ZHX2, CILP, RHBDL3, CDKN2B, CDC50B, HGH1, MRPS33, TIAM2, OSTM1, PIP5K1C, BDKRB1, LANCL1, PPP2R2C, IGF1, TUBE1, EMILIN1, SIRT5, TACR1, ZNF770,
ZNF48, RHBDL2, BRSK1, CORO2B, KIAA2013, PIGU, COQ3, NBEA, PPARD, KRT7, TDO2, PTGER3, CHST8, TCEAL1, RAP2A, GPM6B, SEMA3C, FDXR, KANK4, DNAH10OS, CLDN1, ZNF771, ROR2, PEPD, FAM27E2,
HDX, PLCB4, FKBP7, HOXD9, ZFP28, SLC44A3, ANKS1A, L1TD1, PDGFD, MRPL46, NBL1, DPY30, FIGN, SCTR, ZNF703, ESYT3, C1orf210, PAIP2B, CHMP4C, TRUB2, RECK, RCOR2, ALDH1L1, MOXD1, ZSCAN21,
GPR39, DCUN1D4, EHHADH, ALDH1B1, GALM, TTLL6, PAPLN, MORN4, SIDT2, LAYN, RAB15, SLC38A7, TRAPPC3, NTNG1, TARS3, DYNC2LI1, ZNF641, CHODL, PAK4, SNAPIN, PEG10, LMLN, SHISA6, KIF3A, METTL24,
DCPH1, COLCA1, TCEAL9, LAMA1, CCDC160, DAB1, CXCL11, MERTK, PDHB, ID3, SLC25A43, ABCA3, GAP43, COPB2, SYTL5, FBXO22, C19orf18, POFUT3, SH3RF1, PHF21B, DMKN, WNT9B, ARMH4, ZIM2, NEXN,
GDPGP1, GRIA4, TRIM63, FUBP3, ASPG, ZNF251, PLXNB1, CNKSR1, CDK20, RARRES1, PEX14, PAK6-AS1, BBS1, TMEM80, SOWAHB, FOXRED2, HTR1D, CDIPT, ZNF573, ACOT2, MEOX1, ATP6V1B1, GJC3, ADSS1, USP54,
FLRT1, TMEM132C, SERPINF1, TDRKH, SPTBN4, CNTNAP1, AP1S1, LCA5L, APLP1, SPATA31H1, PHYHIP, CFAP61, LINC01119, POR, ANKRD29, PRKCI, PHYH, ANKRD13C-DT, SPIRE2, NAALADL2, DSTN, PPP1R9A, METTL25, CCDC9B, TFB1M,
NGEF, TPCN1, FPGT, PRDX1, CTNNA2, C2CD2, CAPN6, LEKR1, ILRUN, ZNF577, IGFBP7, ELAPOR2, DNAJC11, ZNF71, EVI5L, POF1B, MPZL2, UBE3A, GPR85, FBXO8, PDZRN4, BCL9, CD207, ATP6V1G2, MTRES1,
AVEN, L3HYPDH, FIZ1, CDX1, CFTR, IGSF11, EXTL3, ITPKC, TCAIM, ATP6V1E2, LEFTY1, FAM20A, CA12, ACAD9, CEP70, DTWD1, PPP1R10, ZMPSTE24, GLIS3, ZNF572, CTSV, STAP2, FBXO42, NDRG3, APOL2,
CBLN4, IDO1, ZMYM1, MRPL39, LRRN4CL, CABYR, ZNF670, PKIG, ZNF605, DDX1, ZNF780A, DUOX1, ASPHD1, NIF3L1, RGS17, MTRFR, GPR135, ADGRA3, SLC9A2, MYO1D, PEBP4, EXT2, KCNK1, NLGN1, KCNB2,
STK3, ARPIN-AP3S2, LRRTM4, NOL4, INTS5, CIB2, FAM218A, GOLPH3, FLT4, ZMAT3, MRPL43, NUDT6, TOM1L2, ATPSCKMT, TRMT11, UBL3, SMIM11, PRND, CDK15, TBC1D9, LHFPL1, MPV17L2, NHSL3, BMP1, ATRN,
CSRNP3, RALGAPA1, C8orf82, PARG, ZFP3, RGP1, METRN, CMTM8, STX12, ZBTB41, LRRC4C, CLIC5, STOML1, ORC5, HPS5, TMEM252, ZNF33B, DESI1, GPAM, RTL6, DTX3, STAMBP, TLE6, OCA2, LINC02872,
TCTN3, TIGD6, CDIN1, RBBP9, NCOA5, CDKN1C, GPR157, ECHDC2, ARL13B, ZNF853, WDR25, DYNLL2, SMIM7, ZNF607, LRCH3, MTREX, CCDC24, SPINK5, SLC35B3, MRM2, ARRDC1-AS1, PSD3, FHIP2B, LARS1, PPP5C,
ZNF391, GSTZ1, LIN7B, ZNF793, IQSEC2, DTD2, MAN1A2, MESD, MSMO1, ROBO2, HS2ST1, JPT2, ARCN1, TM9SF1, THAP6, ARHGAP5, GAREM2, DPH2, TMEM31, C11orf65, STAM2, PIGM, MGAT4C, HHAT, MANEA,
IFT70B, CCL26, CZIB, ELAC1, SLC33A1, SNUPN, CYP7B1, PSKH1, ATF6, VAV2, TTC1, SLC35A5, LRRC41, GPR63, LSAMP, JADE3, PEX7, HACD2, SCN3B, HSD17B14, DCLK2, DNAAF10, SCAMP3, SNAP25, ZSWIM7,
WDR5B, F3, CARMIL1, GDNF, TPM1, IGFBPL1, SCRG1, CFAP97, AKAP11, LRIF1, MDFI, GOLM2, FAM27B, C16orf89, MYRFL, TRIM27, MTCL2, ATP8A2, SHTN1, PCDHA2, ITGA7, ZNF812P, FAIM2, LONP2, HID1,
ELP4, ELAVL4, RSPRY1, UFL1, GATA6, SATB2, HMOX2, EDN3, CCDC51, RMND5B, ZNF268, TCTA, HOXD4, SPATA6L, CD34, INHBE, ARHGEF11, ACTR6, LRRC69, ITM2B, DAD1, SLC41A2, MEDAG, CGN, PAPPA2,
CEP15, MSX2, KDSR, PNKD, SPTSSB, TYSND1, UBQLN2, MAF, RFT1, KLC4, GTF2E2, THSD1, ZNF74, MIER2, PIK3C2A, CD1E, KDELR2, TRMT1L, NIPA1, SGSM1, CTIF, TRIM4, IRAG1, PLP1, CLDN16,
RTP4, NFIC, TRIT1, RNF25, GPR158, ZFYVE21, LDLRAD3, LGI1, DNASE2B, H6PD, PRSS35, PIGO, ZNF345, NCK2, LARP1, CKMT1B, TIMM21, FKBP2, NEXMIF, ATP6V1D, POLL, TOX3, ZKSCAN1, LEFTY2, FAM110C,
CEP68, HCFC1R1, USP46, YY2, DCTD, PIN4, PALM, RUFY3, SLC34A2, RHOBTB2, GRM7, GPD1L, ARHGAP18, IGFBP1, THAP11, TCP10L, CTDSP2, SPIN2B, ZNF785, TEFM, TMED7-TICAM2, GIPC2, PSENEN, ERF, UBA5,
DNAL4, HADHB, TBCK, G3BP1, RFLNA, STX18, ALDH5A1, CASP16P, KCNJ3, SLC25A1, ANKS3, GTF2H1, LGMN, ZSCAN32, CRIPT, TM2D2, COQ6, NDUFC1, RBM41, WASHC3, KRABD1, SDAD1, MKKS, GIMAP1, DUSP15,
LIAS, F2R, TMEM14A, STON1-GTF2A1L, TCFL5, FGGY, FOXC1, HMGN3, AADAC, KCTD14, SMTN, LRRC8E, SDR16C5, TFAP2C, LIG4, DENND5B, DLG3, CCDC74A, WSB2, ANAPC16, GTF2E1, CALHM2, RBM20, ZBTB6, LACC1,
FOXQ1, GRK4, SLC25A11, FPGT-TNNI3K, SDC2, ZNF320, KCNK13, LINC02899, SLC51B, C3orf36, NRK, SMCO4, ZNF208, SLC39A7, GATC, PDXDC1, NTS, C1QL3, PIP5K1A, NKD1, CMYA5, MIPEP, COA5, GABRB3, FREM2,
ARL15, IL22RA1, HIF1AN, GGCX, SERF1B, GPR34, TRPC3, XPC, RABL3, MAP1LC3C, SALL1, SHISAL1, PLEKHA8, PEX11G, GNAL, TOGARAM1, CLYBL, PIANP, HMGCS2, DMWD, CDH22, BCAN, RAMP1, ACAD10, ARHGEF17,
FAM227B, CLSTN1, MECR, CDC42EP4, SHISA9, BLCAP, TRIM5, PIH1D2, CLBA1, ACOX1, METTL5, SEMA4C, PCDHA11, LDLRAP1, NFS1, SOX2, TIGD5, PPP3CB, CABP4, MRPS6, AP3M1, PMF1-BGLAP, SLC25A53, TCEAL2, SDCBP2,
LRRTM1, TMEM69, NPFFR2, KDELR1, DYNLRB2, ZFP90, FBXW8, CYB5R3, OGDH, CASK, PTPRF, CDH3, MUC3A, PCP4L1, KLHL3, OSMR, UMAD1, RXRB, PAX6, EPB41L3, ZNF419, KIFC3, PIPOX, C6orf132, KIF7,
SLC39A9, TCTN2, MPP2, ARL4D, PIAS3, PCDH11X, MAP10, AP4M1, DNM1, PCMTD1, ADH5, GTF2H4, CUEDC1, POU6F1, KCNJ16, GRIN2A, TLCD1, RDH11, LPAR6, ESPNL, TMEM98, ADHFE1, KYAT3, SERPINI1, SMIM14,
PDE8B, ZNF425, PPFIBP2, SC5D, GLCE, MOCOS, KCNJ5, POU5F1B, CDH12, FHAD1, PLD6, VLDLR, IL17RE, GLB1L2, CDC14B, PCMTD2, FGL2, FAM241A, SLC39A13, TMEM184B, IGDCC3, KLK10, ACSS2, HAPLN1, ZNF688,
PTPN13, VTN, CHMP3, C15orf40, DNAH3, DMPK, TM2D1, PTPA, CACNG4, ADRA1D, ZNF559, MICOS13, TCN2, IFT22, APBB1, HRNR, ARHGAP10, PCDH15, SCML1, YIPF6, ACACB, DMAC2, SLC44A5, TCF21, CERS4,
APOB, GTPBP10, SDHC, SMG6, CASP7, MB21D2, AHNAK2, GEM, CACNB2, FAABTP, NR1D1, SLC29A4, IVD, CD209, ZBTB3, UBE4A, FAM110D, ELAVL2, SSUH2, SH3RF3, TMTC3, CLDN14, RNF212, FZD6, HDLBP,
NTAQ1, RTN4IP1, YWHAE, CNDP2, ENOX2, SLC2A11, SFRP1, MAPK15, ACADM, CYB5A, KCNF1, EVI5, FAM241B, FMO4, MRPL17, IFT27, OR51E2, ACTR3C, COG4, SLC33A2, PCDH1, ZDHHC4, GOLM1, TMEM181, PTCHD1,
CEP126, MKX, KCNAB1, FAM120AOS, C19orf73, XPA, DIRAS2, DYNLL1, RIMKLA, L1CAM, FBXW10B, PWWP3B, MPV17L, GRHL2, IPO8, CAMTA1, ADCY2, DYNC2I1, ZBTB47, SEC22A, GOLGA2, LINC00908, ZNF429, SCAP, ADH4,
PNPLA3, ENDOV, TTBK1, SIX2, ZNF630, ZNF843, ARL5A, POLDIP2, NKD2, CNTN5, ADGRL1, TMOD2, ZNF436-AS1, GLG1, LRRC27, TMEM67, TPM2, CRYL1, CMTR2, LRRC32, METTL6, UBR3, EID2, ELOVL4, SLC23A3,
GIMAP7, TACR2, SLC5A1, COA6, LAMP1, MTFR1, TMEM108, BEND7, MAN1B1, PPL, CSRP1, ALDH8A1, SNPH, ANGPT1, FAM90A1, ZFP14, MIB1, OPHN1, CES4A, KRT18, ETNK2, UBE2E3, RASA4, RAB40A, SRR,
RSPH3, RARS2, CKMT1A, GBP3, CCDC102A, OCIAD1, ATP6V0E2, GJC2, SLC29A3, TUSC2, P2RY14, GAREM1, SEMA3F, MAT1A, MPRIP, RPL7L1, ZNF286B, WDTC1, ANKRD31, TMEM185A, SERF1A, PLN, TMPRSS11E, ADAMTS18, CLTRN,
GPR137, SOX8, KCNA5, FYCO1, PCDH10, TFAP4, NDUFAF2, TWIST1, SLC10A5, ING4, GRIK3, PLXNB2, RAB7A, ZNF827, VIP, YIPF1, IRF2BPL, RSPO1, INPP4B, ATP10D, DCDC2, PET117, DZIP3, DRC9, LRRIQ1,
RPRM, NF1, VPS35L, FAM149B1, PRRX2, NUDCD1, PPP2R1A, CHMP7, SOS1, SANBR, EML5, NUCB1, ADGRF1, ABCD4, CHLSN, ANKAR, DPY19L4, TBC1D19, NECAB3, FAM47E, SYT6, DCAF8, CC2D1A, TLCD3A, FAM185A,
AOX1, MRPL45, PRMT5, ZNF606, NAPSA, MIGA1, DNAH6, SLC5A7, CDC26, SEL1L, RND2, WSCD2, ZNF626, HIGD1A, ADI1, LRRC31, TP53TG3, CLMN, RCBTB2, FUT8, DLC1, SRPRB, CCDC39, ARHGEF9, API5,
GSG1L, THEM6, ZNF782, SPCS1, DHX33, KMT5B, ALKAL2, FAM20B, ADAMTS6, CCL16, NDUFB10, TP53TG3B, ALLC, POPDC2, RITA1, PACSIN2, MRPL27, RAD50, CBLC, MRPL18, ZNF786, DOCK7, SLC24A1, GATD1, PCDHB17P,
ZNF287, SAA2, PABIR1, MAGEE1, ENDOD1, IGSF3, UNC13C, ACKR2, CHDH, FOXA3, TMEM119, MORF4L2, ARMC10, DIO3, FRMD4A, RAC1, MDP1, RIMS1, SYPL1, KIF3B, ANKRD6, GBP6, NAV1, PIGZ, EPN2,
HEMK1, SLC25A46, RABEPK, DRD1, HFM1, WNT5B, RBM24, PPCS, WDR72, ERAL1, FXYD6, NDUFS4, POPDC3, MYO16, ZNF148, RGS22, C22orf46P, PIGV, RMND1, EFR3A, SCN1B, COL4A3, ERCC1, FFAR4, GREM1,
POFUT1, MAP3K20, PGBD2, ECI2, KIF25, CATSPERZ, CIMAP3, MIX23, CDH8, CYP1A1, GON7, IL1RAPL1, LINC00632, C22orf31, MEIS1, MTHFSD, TRIM16L, PRSS16, ZNF528, AGGF1, EPHX3, COPS6, HSD3B7, SLC35B2, SLC6A15,
ANXA13, EPHA5, CDKL2, ZNF227, GRID2, C2orf81, KCNQ3, ENTREP3, TPRXL, ANKIB1, GRM8, CDH17, CYP4A11, CIMIP5, COL13A1, MANSC1, EPRS1, TPPP2, FBXO2, DNAJC10, CHCHD10, ANKRD26, FUT2, ENTPD6, CFAP57,
MRPS31, NAB1, FAM171B, GALK2, BBS2, RBL2, NICN1, ARHGAP21, CHST15, FAHD1, COL8A2, GPHRB, SMAD5, NBPF3, EPHB2, CHRNA5, ITGB4, PI15, IQUB, UBIAD1, TMEM169, SH3GL2, LIX1L, SLC25A12, VPS41,
PPP1R11, DDX17, C16orf46, PEX2, IRF2BP1, COBLL1, ZNF717, RING1, AGL, LRP12, MT1H, ENAM, RASL11B, ITIH2, KLHL32, IPO9, POGLUT1, ADCK2, KCNJ10, TRPC6, ERGIC1, ELFN1, KCNS2, QDPR, ICE2,
RNF8, NEK10, FEZ1, HDDC2, OTC, PKP3, FSIP2, FTCD, S100A14, DVL3, CHST4, AMDHD1, RAB3B, UBAC2, OAZ2, DSC2, AFMID, IARS1, PLXDC1, IFT140, ARMC1, RRS1, ADAMTS4, TMEM254, SLC12A4,
ZP1, PRDX3, DCC, ZNF740, MYOF, PRMT6, HYAL4, TRIM31, ZDHHC8, RNF34, GOT2, AGR3, HR, CKB, TMEM176B, ZDHHC14, RASGRF1, PTDSS2, SORBS1, FASTKD2, FAM120A, SSTR2, ERVW-1, VPS37C, POLR3A,
ZDHHC21, FCRLB, ZNF175, PROM2, MAGT1, RTCB, ENPEP, ARID5B, KRABD4, SLC35A1, FAM120A2P, NPY4R, TBC1D14, PRECSIT, GLOD4, UBE2V2, CDK8, RAB36, SCAMP5, ZNF174, SLITRK3, FAM27C, BHLHE22, ZNF235, ZNF155,
IGSF5, STRN3, LPL, NID2, NSMCE1, DLAT, PAXIP1-AS2, SAT2, GRIA2, ISOC1, TMEM230, SERINC3, SIGMAR1, ACTRT3, ELP6, PLEKHB1, FOXC2, STK40, SMIM19, MAML2, MDH1, EEF1A2, PEX13, NOMO3, SNCB,
RBM4B, GCSH, RAB12, C1orf167, LEO1, ODAM, NRXN3, DYNLT1, TBX6, ZNF512, ARFRP1, PHAX, HNMT, ARMCX3, ILK, TAOK2, TEKT3, TAX1BP3, MAT2B, ZHX1, FATE1, ESRP2, AKR7A2, FLYWCH2, ESF1,
WDR77, FADD, FYB2, RNF214, TMEFF2, CSTPP1, PLXNA4, ARG2, ASF1A, LIAT1, SLC25A17, LGALS3BP, LYRM7, CCDC71, ANGPTL4, C22orf23, PSMA2, CNTN6, TSACC, DIMT1, SOCS7, ARMC7, TIPE1, TARBP2, ZSCAN29,
RADIL, TBXA2R, RORB, OMA1, CSF1R, STYX, VPS35, PHC1, POGK, FOLH1, TGDS, FAM27E3, CORO1B, ZNF621, LZIC, GLRB, IER3IP1, NEURL1B, DNAAF9, DAAM1, IGSF9B, POU2F3, SLC26A7, SOWAHA, SARM1,
COG2, TNFSF10, ANKS6, UTP25, RBFOX1, ANKH, RNF208, EFNA4, ACSM2A, NOX5, ONECUT2, RASA4B, MB, ZNF696, ETNPPL, BAHD1, RNF152, SUMF2, GLIS1, TRNT1, FANCF, PALD1, SLC35E2A, PDE8A, MRPL30,
CDH18, IL6ST, DNAJB4, SGPP1, ZSWIM6, WDR44, ADAMTS19, PGRMC2, ZNF728, ALG1, TMEM109, PGAP3, HOXB6, TCF7L2, TPSG1, FKBP3, PITPNB, ATP1A1, C22orf39, KREMEN1, GREB1L, EHBP1, SYNDIG1, MT3, GRM6,
SFTPA2, EPS8L2, NCDN, SPACA9, LRIG1, ULBP3, CSPG5, C5orf15, PM20D1, ELOVL2, METTL18, GSTM1, TACO1, TCEAL8, RRP1, COL1A1, L3MBTL4, TMEM179B, DCDC1, CCDC170, NDFIP1, ARNT, TMCO1, LMAN1, GIMAP5,
AP3D1, MCTS1, SDF4, CNTNAP4, GTF2A1, GREB1, TMEM231, GPATCH2, ZNF596, TMEM168, CYP46A1, ZDHHC9, SMAD2, PPP1R3F, PLIN1, DAPK3, TMEM248, TRAPPC12, CIAO1, ZNF625-ZNF20, ID1, EHF, PRPF6, TMEM218, GGACT,
ZNF541, ATP6V0E1, GDF6, DDX23, SBSPON, ZBTB9, KCNJ11, ZER1, SLC39A6, SFRP2, SLC4A3, ELMOD2, NSDHL, STT3A, TCEA2, UQCRC2, HSD17B7, SOSTDC1, ENPP6, RBAK, IQCE, SCN3A, RTN2, PAQR8, CHRM2,
TMEM161A, KIF17, TRIP10, CHCHD6, SNX1, PRR5-ARHGAP8, EXD3, FBXL17, DNAL1, WBP2NL, PCDHA12, SLC28A1, FH, JHY, NAGS, TMEM45A, RARS1, LDAF1, TMEM178B, ANXA9, ATP6V1G2-DDX39B, PDLIM1, SLC66A3, CYP3A43, PBLD,
CSDC2, VARS2, KCND2, ULK3, EPM2A, ALG8, IPO13, PGA4, LDB3, OSTN, PLCD4, PGM1, EEF2K, MTAP, MMP28, NFE2L2, KRT8, CSTB, PRR3, EGFL6, VSX1, HOXD10, DCTN1, PPIL1, NAP1L2,
HSD11B1L, CRYZL1, TTC3, GMPR2, VPS72, SLAIN2, MTCP1, STX7, TRIM3, APOC2, TSR2, DHRS3, PPARG, TLE5, MARVELD3, ZKSCAN4, DCAF12L2, FGF18, DYNLRB1, S1PR2, UBOX5, CFAP36, RASL10B, LEP, ATP6V1C1,
LTBR, TRPV4, LNX2, E2F6, STX19, ZC3H12B, AHDC1, FAM219B, ABHD12, ALDOB, KLHL30, PRDX4, MUCL3, C1orf53, FANCL, HSDL1, SLC52A1, PBXIP1, NRCAM, PPP3CA, PALS1, TAFA1, DPP4, ABHD11, MTMR2,
TAC1, NAT2, LDHD, TNNC1, TASP1, CD200, KCNA6, TMEM130, TWNK, CD320, CALM2, CHMP5, ZNF837, ATG4C, CDC42BPA, FAM135B, HOXC6, DSG2, GRIP1, KCNA2, CEBPZOS, MAMSTR, TP53TG3C, ERMP1, ACTR3B,
SLC38A6, MYO10, VWA8, MT1X, SLC1A2, ZNF226, BCL2L2, ZBTB46, ERC2, SUMF1, FAM182B, SIGLEC8, PGRMC1, EIF4EBP3, UGGT2, SAMD12, CGB7, RILPL1, PMM2, HYLS1, RAB1B, DNAJC17, CCDC90B, PLXNA3, IER5L,
ADAMTS17, RPE, SERPINE1, VGLL4, PHKB, DES, XKR9, KCTD12, TANGO6, DPAGT1, CRYBB3, TMC2, GJB1, AKIP1, CUL4B, FAM222B, MYOC, SLC2A13, ZFP36L1, AACS, NFE2L3, CACNB3, GPRIN2, KLK13, APBB2,
ERN2, G6PC3, ZFTRAF1, SLC15A1, GPALPP1, WWC1, COPA, TPRG1L, ZNF25, STX6, CDC16, UBE3C, MAGED4, ABCF2, PFKM, FDCSP, ECH1, NPHP3, CA11, RAD52, PTPRQ, CAMK2N2, GGT6, TMBIM4, FRMPD4,
PRICKLE3, COLEC10, KCTD8, APIP, SPAG7, APLN, ALPK3, CIAO2B, TTC5, CIMIP2C, BACE2, PTCD1, REN, NDUFB6, TMLHE, TMEM208, HEATR4, ALKBH8, BBS9, WDR13, TMEM205, SPDYE3, MPLKIP, NECTIN2, GLYAT,
GAL3ST1, GCFC2, LINC02691, RBM46, PPP1R14A, SREBF2, UFSP1, NIPSNAP1, ZNF28, AGFG2, KLHL5, LMO7DN, HSD17B12, VASN, ARMCX4, INPP5F, INMT-MINDY4, NMT1, SEC23A, TREH, FNIP2, ENG, DCX, ACOT4, PRKCA,
ZNF547, TRUB1, CBR3, BEX3, AGBL3, CXorf58, ARMC9, ZNF223, ZNF277, FAM161A, SRPK2, CDKL3, SHISA2, PDCD6, ZNF169, B3GNT3, NDUFA5, ZSCAN5C, ZNF862, TMEM176A, AP3B2, TMEM33, TFPI, PELP1, HYCC1,
AGK, HSBP1, PUM2, WDR33, OVOL2, ZC3H14, LRRC61, MDH1B, ACOT13, SRP54, ATXN2, MPHOSPH8, CIMIP6, AIF1L, PATJ, CLCN5, ATP5PD, HACD3, APOA1, MYOM1, C1QTNF6, DENND11, AIMP2, DRC3, CHST6,
OCEL1, DENR, ZNF311, SH3YL1, NAB2, METTL13, IFT172, CLN5, CORO6, SNX12, VIPR2, SHLD2, GABBR2, AKR1A1, TMEM214, CALCOCO2, DCUN1D3, CEP89, DYRK4, CXCL10, NRXN1, FREM1, EIF2B3, MEA1, ACVR2A,
AK9, POLRMT, TMEM165, PAGR1, EXPH5, IL11RA, MSR1, MED19, PTPRN2, CCDC86, CAVIN2, EPHB4, CEACAM7, AIDA, BBS7, ZNF697, CASTOR1, AXDND1, FAHD2A, SCARB1, LDAH, CARF, LPIN1, ZNF737, PTTG1IP,
MRPS7, SCARF2, SPIN1, VASH1, CCNO, CFAP298, CXCL12, S100A1, PGBD1, KEAP1, ZNF334, FCGBP, GPKOW, NDUFB2, HNRNPUL2, MAB21L4, MAGED4B, PON1, EIF3C, CFAP96, C12orf76, ZNF135, CPLANE1, FERMT1, ACSM2B,
MAPK8IP1, STAC2, NCKAP5L, MAP1LC3A, LARP4B, PNCK, OPTN, IRX3, CSNK2A1, RNF133, MIR3654, GUCA2A, TNK1, NLN, GPATCH4, C14orf180, SLC16A13, ENO4, FARP2, CNBP, CCDC142, BBS4, DHDDS, RNASEL, TMEM182,
SLC45A3, POM121L7P, GDF7, BTN3A3, AKR1C2, FBN1, LAPTM4A, SLC9A5, RELN, CD2BP2, ZNF383, DVL1, TUBG2, KCNN3, XDH, LMO4, CDK13, MRPL14, DHRS4, CHTF8, PRMT7, ZNF823, SDC1, LARS2, DDIT4L,
SCGB1D2, AGR2, SIPA1L3, ASIC2, PCSK5, NEK4, SLC25A48, NUMBL, FAM81A, RRP1B, RNF148, AVPI1, ZNF500, MDGA1, CCDC74B, SUOX, OSBPL10, FAM86B2, NUDT16, CD99, GPR173, PAFAH2, CHST9, C1QTNF1-AS1, BRINP3,
PLEKHA5, ZNF213, PRDM11, SCO1, BTD, ERLEC1, NLRP14, DERA, HPN, PLRG1, PRKCZ, TSNAX, SCAND3, SDCCAG8, NHS, AKR1B15, ZNF354B, ERCC6L2, ACVR1B, LAD1, GARIN5A, C2orf76, VPS37A, ZFR2, NCBP2,
TMEM68, NCMAP, CTDSPL, DPYS, SLC16A11, SLC35E2B, TPO, NEU1, BBOX1, ZFYVE28, COX20, PIGX, CCT7, CDC50A, SRGAP1, CYP4Z1, COQ10A, ZCCHC4, RALYL, ADAD2, FAHD2B, ZFP62, C1orf74, ZNF362, PPP1R37,
EIF3CL, TGFBR3, ZBED6, AK2, RAB29, ANO8, MGST2, CASD1, PTGR3, NPC1L1, FKBP4, EXOC5, CA13, HPSE2, KLHDC3, PHF14, NMRAL1, ZNF76, TMBIM6, FRS3, ZNF799, ZNRF1, DDX43, DROSHA, CST2,
CHL1, BTN3A2, CEND1, INPP5A, EIF4EBP2, BMP8A, TRIM55, ZNF860, TXLNB, UBA1, TAGLN3, RER1, FNDC5, BIN1, GORASP1, MAP3K13, HSPA4L, RNF112, CHRM3, GRB14, L2HGDH, MTUS2, NIPSNAP3B, UCHL5, ZSCAN16,
URB1, TTLL10, SIX4, SCRN1, KIAA1549, TMX2, MRPS16, PLTP, STPG2, P2RY6, ARL10, LIMD1, SPTBN1, SEC31A, GPN3, NYAP1, PLGRKT, LRRC42, ADAM12, DUS4L, SEMA4B, SERINC5, AQP11, CHRNA1, KPNB1,
CUL1, AZGP1, JKAMP, CCDC152, TRAPPC8, COL7A1, SERTM1, GIT1, ZNF221, FBXO44, WDR6, LRP1, NDUFS2, MYH7B, KCNK15, RHOBTB3, NHLRC1, SBK3, ROPN1, LYPD1, ITSN1, POU1F1, GRK5, CNIH3, RASSF6,
ATF7, FAM3A, MRPS21, ARL6IP5, UBE2V1, MDFIC, TNFRSF11A, RPS6KA2, IRF2, SPOCK1, GLMP, KLHL9, PJVK, HECW1, DENND6B, CAMK1, SAYSD1, ANKRD35, FAM221A, CEACAM5, DAGLA, ABHD14A-ACY1, TMEM18, TMEM236, MEN1,
PIEZO2, TBX4, TXLNA, TAF1L, USP51, YJEFN3, TM9SF2, DNASE1, TMA16, SLC39A12, OR5K2, PRSS42P, TMEM61, P2RY12, MMP11, RMDN2, BIVM-ERCC5, NRARP, CCNB3, CTSB, ENTPD2, TXNDC17, ARV1, EPDR1, NMRK2,
SLC25A25, ZNF224, ECPAS, STPG1, KLKB1, SLC16A1, ELP1, SMAGP, KDF1, TRIM34, TRIP6, ZBTB12, AMBP, PLG, ARPC1A, NEBL, C17orf100, ELMOD3, HIPK3, SGCG, PMP2, IQCJ-SCHIP1, MAPK8IP2, CYTH2, SLC26A2,
DGLUCY, KIF6, PCDH11Y, IQCH, BCKDHB, GPR45, ZNF556, GNAT2, PYGB, NDUFS1, PPID, GADL1, DNAJC1, SLC5A12, SCN11A, CYP3A4, OSCP1, TPMT, ZNF575, PKD1L1, POGLUT3, MS4A6E, IFNLR1, TGFBR2, XIAP,
CCK, THRSP, HSD17B8, SELENOS, IPMK, CCL17, PGA3, PRSS45P, DAP, HAPLN4, TM9SF3, FRMD1, AKR1C1, FICD, MS4A8, SULT4A1, RUFY2, RARG, PRKAG1, STARD7, CCT3, DHODH, ZNF609, CSNK2A3, PPP4R3B,
TRIM17, RSBN1L, INSYN2A, KRT4, TIMM9, TBC1D30, ZSCAN12, GPR107, MMS19, USP44, LAMB4, TTYH2, FGD6, REEP6, KLK2, GAA, CLRN3, KPNA1, TP63, HOXC4, GPR143, MAPK9, KLHL22, PIK3C2G, PCDHA13,
TFCP2L1, DACT1, TRARG1, UGT2B7, RGS3, CIDEC, RNASE7, MYO5C, HACL2, CEMP1, SCAPER, FRG1BP, LIN52, MED18, NIM1K, KIF13B, ATPAF1, EPHX4, AK8, CX3CR1, TRAPPC11, SLC6A17, ZNF17, PAH, ST8SIA2,
NOXRED1, TAB1, SLC39A10, ANGPTL5, CYP2J2, PLPPR1, PTRH2
